GO term: palmitoyl-CoA ligase activity
Species: Drosophila melanogaster
Database: Gene Ontology annotations
Description: Catalysis of the reaction: ATP + palmitic acid + CoA = AMP + diphosphate + palmitoyl-CoA.
Identifier: GO:0090433
Synonyms: palmitoyl-CoA synthetase activity
Parent terms: is a long-chain fatty acid-CoA ligase activity
Aspect: molecular function
Evidence codes: IBA biological aspect of ancestor; IMP mutant phenotype

Genes annotated directly (1):
- Acsl (Acyl-CoA synthetase long-chain): enables, IMP PMID:27656110; IBA
